# larval Basin-4 neuron

Organism: Drosophila melanogaster
Source: FlyBase phenotype annotations (phenotypic class, or the anatomical structure affected)

Larval basin neuron with ventral dendrites that extend to, and may cross, the midline (Ohyama et al., 2015). It has a relatively dorsal axon position, compared to Basins 1 and 2 (Ohyama et al., 2015). It receives substantial input from multidendritic class IV neurons and does not have presynaptic sites on its dendritic arbor (Ohyama et al., 2015). It is involved in the larval behavioral response to nociceptive stimuli (Ohyama et al., 2015).

Genes whose perturbation gives this phenotype (1):
- Ypel (Yippee-like): Ypel<T1-8> PMID:32461240; Ypel<KO> PMID:32461240

Identifier: FBbt:00111230
Synonyms: larval A09c neuron
Parent terms: is a larval Basin neuron; is a nociceptive system neuron
